# semaphorin receptor activity

Organism: Bos taurus
Source: Gene Ontology annotations
Aspect: molecular function
Evidence codes: IBA biological aspect of ancestor; IEA electronic annotation; ISS sequence or structural similarity

Combining with a semaphorin, and transmitting the signal from one side of the membrane to the other to initiate a change in cell activity.

Genes annotated directly (2):
- NRP2 (neuropilin 2): enables, IEA; ISS; IBA
- PLXNA1 (plexin A1): contributes to, IEA | enables, IEA; IBA

Genes annotated directly: enables, IEA (5):
- MET (MET proto-oncogene, receptor tyrosine kinase)
- PLXNB2 (plexin B2)
- PLXNA4 (plexin A4)
- PLXNA2 (plexin A2)
- PLXNC1 (plexin C1)

Genes annotated directly: enables, IEA; IBA (5):
NRP1, PLXNA3, PLXNB1, PLXNB3, PLXND1

Identifier: GO:0017154
Parent terms: is a transmembrane signaling receptor activity
